Organism: Homo sapiens
Source: Harmonizome dataset HMDB Metabolites of Enzymes
Set type: metabolite
Association: protein-metabolite associations by manual literature curation
Measurement: association by literature curation

Genes (34):
- SLC27A1 (solute carrier family 27 member 1)
- CPT1A (carnitine palmitoyltransferase 1A)
- CEL (carboxyl ester lipase)
- LPL (lipoprotein lipase)
- LIPC (lipase C, hepatic type)
- APOC3 (apolipoprotein C3)
- APOA1 (apolipoprotein A1)
- MOGAT3 (monoacylglycerol O-acyltransferase 3)
- APOE (apolipoprotein E)
- APOB (apolipoprotein B)
- LIPE (lipase E, hormone sensitive type)
- PLB1 (phospholipase B1)
- MOGAT1 (monoacylglycerol O-acyltransferase 1)
- P4HB (prolyl 4-hydroxylase subunit beta)
- CPT2 (carnitine palmitoyltransferase 2)
- DGAT2 (diacylglycerol O-acyltransferase 2)
- MGLL (monoglyceride lipase)
- MTTP (microsomal triglyceride transfer protein)
- MOGAT2 (monoacylglycerol O-acyltransferase 2)
- PNPLA3 (patatin like domain 3, 1-acylglycerol-3-phosphate O-acyltransferase)
- CPT1B (carnitine palmitoyltransferase 1B)
- PNLIPRP2 (pancreatic lipase related protein 2 (gene/pseudogene))
- LIPF (lipase F, gastric type)
- APOA5 (apolipoprotein A5)
- CES1 (carboxylesterase 1)
- CETP (cholesteryl ester transfer protein)
- APOA4 (apolipoprotein A4)
- PNPLA4 (patatin like domain 4, phospholipase and triacylglycerol lipase)
- LIPA (lipase A, lysosomal acid type)
- PNLIP (pancreatic lipase)
- PNLIPRP1 (pancreatic lipase related protein 1)
- CD36 (CD36 molecule (CD36 blood group))
- LIPG (lipase G, endothelial type)
- DGAT1 (diacylglycerol O-acyltransferase 1)

Set: TG(18:4(6Z,9Z,12Z,15Z)/18:4(6Z,9Z,12Z,15Z)/o-18:0)
Link: http://www.hmdb.ca/metabolites/HMDB55506
